NSC61610
Homo sapiens, Probes & Drugs

Targets (11):
- RAB9A (RAB9A, member RAS oncogene family): biochemical pActivity 5.25
- KDM4E (lysine demethylase 4E): biochemical pActivity 4.55
- POLB (DNA polymerase beta): biochemical pActivity 4.9
- FTL (ferritin light chain): biochemical pActivity 5.85
- NPC1 (NPC intracellular cholesterol transporter 1): biochemical pActivity 5.5
- RORC (RAR related orphan receptor C): biochemical pActivity 5.62
- MAPT (microtubule associated protein tau): biochemical pActivity 5.07
- ATM (ATM serine/threonine kinase): biochemical pActivity 5.0
- LANCL2 (LanC like glutathione S-transferase 2): binding agent
- THRB (thyroid hormone receptor beta): biochemical pActivity 4.6
- RECQL (RecQ like helicase): biochemical pActivity 4.65
